Organism: Homo sapiens
Source: miEAA, NPInter mature

microRNAs (11):
- hsa-miR-3185
- hsa-miR-423-3p
- hsa-miR-485-3p
- hsa-miR-3175
- hsa-miR-24-1-5p
- hsa-miR-885-3p
- hsa-miR-523-3p
- hsa-miR-24-2-5p
- hsa-miR-6884-5p
- hsa-miR-4297
- hsa-miR-3126-3p

microRNA set: CAMK2A
